Organism: Caenorhabditis elegans
Source: WormBase anatomy annotations

Genes expressed here (15):
- K04F10.2 (Protein KATNIP homolog): WBPaper00049039
- nhr-79 (Nuclear hormone receptor family member nhr-79;Nuclear receptor domain-containing protein): WBPaper00005281
- hcp-3 (Histone H3-like centromeric protein hcp-3): uncertain, WBPaper00005281
- elt-2 (Transcription factor elt-2): WBPaper00003129
- mir-786 (ncRNA): WBPaper00041724
- F53H8.3 (Major facilitator superfamily (MFS) profile domain-containing protein): WBPaper00005281
- clec-4 (C-type LECtin): WBPaper00061236
- nhr-178 (Nuclear Hormone Receptor family): WBPaper00036254
- gly-14 (Alpha-1,3-mannosyl-glycoprotein 2-beta-N-acetylglucosaminyltransferase): WBPaper00003352
- clec-43 (CUB domain-containing protein): WBPaper00061236
- mir-240 (ncRNA): WBPaper00041724
- clec-42 (Deleted in malignant brain tumors 1 protein-like): WBPaper00061236
- rpl-5 (Large ribosomal subunit protein uL18): WBPaper00005281
- srh-2 (G protein-coupled receptor;Serpentine Receptor, class H): WBPaper00002197
- cpr-1 (Gut-specific cysteine proteinase): WBPaper00003232

Structure: int1VL
Intestinal cell
Identifier: WBbt:0004360
Parent terms: is a intestinal cell
